Cardiac Diverticulum
Homo sapiens, Harmonizome dataset DisGeNET Gene-Disease Associations

Link: https://www.disgenet.org/browser/0/1/0/C4020965
Set type: disease
Association: gene-disease associations curated from genetic association studies
Measurement: genetic association by data aggregation from genome-wide association and other genetic association studies

Genes (14):
- KRAS (KRas proto-oncogene, GTPase)
- PIK3CA (phosphatidylinositol-4,5-bisphosphate 3-kinase catalytic subunit alpha)
- SEMA4A (semaphorin 4A)
- RPS20 (ribosomal protein S20)
- MLH3 (mutL homolog 3)
- MSH2 (mutS homolog 2)
- PMS1 (PMS1 homolog 1, mismatch repair system component)
- FAN1 (FANCD2 and FANCI associated nuclease 1)
- TGFBR2 (transforming growth factor beta receptor 2)
- MSH6 (mutS homolog 6)
- EPCAM (epithelial cell adhesion molecule)
- PMS2 (PMS1 homolog 2, mismatch repair system component)
- MLH1 (mutL homolog 1)
- BMPR1A (bone morphogenetic protein receptor type 1A)
